Disease: hyperinsulinism due to HNF4A deficiency
Species: Homo sapiens
Database: GenCC gene-disease validity submissions
Identifier: MONDO:0016988

Genes (1):
- HNF4A (hepatocyte nuclear factor 4 alpha): supportive (autosomal dominant, Orphanet) PMID:20931292 PMID:25733449
